Classical Ehlers-Danlos syndrome ORPHA:287
Homo sapiens, Enrichr library Orphanet Augmented 2021

Set type: genes associated with a disease
Resource: http://www.orphadata.org/

Genes (100):
- ADAMTS12 (ADAM metallopeptidase with thrombospondin type 1 motif 12)
- ADAMTS7 (ADAM metallopeptidase with thrombospondin type 1 motif 7)
- ADAMTSL1 (ADAMTS like 1)
- AMOTL2 (angiomotin like 2)
- ANGPTL2 (angiopoietin like 2)
- ANTXR1 (ANTXR cell adhesion molecule 1)
- BGN (biglycan)
- CALD1 (caldesmon 1)
- CAVIN1 (caveolae associated protein 1)
- CCN1 (cellular communication network factor 1)
- CCN2 (cellular communication network factor 2)
- CCN4 (cellular communication network factor 4)
- CDH11 (cadherin 11)
- COL12A1 (collagen type XII alpha 1 chain)
- COL16A1 (collagen type XVI alpha 1 chain)
- COL1A1 (collagen type I alpha 1 chain)
- COL1A2 (collagen type I alpha 2 chain)
- COL3A1 (collagen type III alpha 1 chain)
- COL4A1 (collagen type IV alpha 1 chain)
- COL4A2 (collagen type IV alpha 2 chain)
- COL5A1 (collagen type V alpha 1 chain)
- COL5A2 (collagen type V alpha 2 chain)
- COL6A1 (collagen type VI alpha 1 chain)
- CPZ (carboxypeptidase Z)
- CXCL12 (C-X-C motif chemokine ligand 12)
- DDR2 (discoidin domain receptor tyrosine kinase 2)
- DENND2B (DENN domain containing 2B)
- EDIL3 (EGF like and discoidin domains 3)
- EDNRA (endothelin receptor type A)
- EFEMP1 (EGF-like fibulin extracellular matrix protein 1)
- EGFR (epidermal growth factor receptor)
- EHD2 (EH domain containing 2)
- FAT4 (FAT atypical cadherin 4)
- FBLN1 (fibulin 1)
- FBN1 (fibrillin 1)
- FBXL7 (F-box and leucine rich repeat protein 7)
- FERMT2 (FERM domain containing kindlin 2)
- FIBIN (fin bud initiation factor homolog)
- FKBP10 (FKBP prolyl isomerase 10)
- FKBP9 (FKBP prolyl isomerase 9)
- FLNC (filamin C)
- FN1 (fibronectin 1)
- FRMD6 (FERM domain containing 6)
- FSTL1 (follistatin like 1)
- GJA1 (gap junction protein alpha 1)
- GLI2 (GLI family zinc finger 2)
- GLI3 (GLI family zinc finger 3)
- GLT8D2 (glycosyltransferase 8 domain containing 2)
- GNG12 (G protein subunit gamma 12)
- GPX8 (glutathione peroxidase 8 (putative))
- HMCN1 (hemicentin 1)
- HSPG2 (heparan sulfate proteoglycan 2)
- HTRA1 (HtrA serine peptidase 1)
- IGFBP5 (insulin like growth factor binding protein 5)
- ISLR (immunoglobulin superfamily containing leucine rich repeat)
- KIRREL1 (kirre like nephrin family adhesion molecule 1)
- LAMB1 (laminin subunit beta 1)
- LAMB2 (laminin subunit beta 2)
- LAMC1 (laminin subunit gamma 1)
- LOX (lysyl oxidase)
- LOXL1 (lysyl oxidase like 1)
- LOXL2 (lysyl oxidase like 2)
- LRIG3 (leucine rich repeats and immunoglobulin like domains 3)
- LUM (lumican)
- MFAP2 (microfibril associated protein 2)
- MMP2 (matrix metallopeptidase 2)
- MPDZ (multiple PDZ domain crumbs cell polarity complex component)
- MRGPRF (MAS related GPR family member F)
- MXRA5 (matrix remodeling associated 5)
- NFATC4 (nuclear factor of activated T cells 4)
- NID2 (nidogen 2)
- NNMT (nicotinamide N-methyltransferase)
- OLFML3 (olfactomedin like 3)
- PALLD (palladin, cytoskeletal associated protein)
- PAPPA (pappalysin 1)
- PARVA (parvin alpha)
- PCDH18 (protocadherin 18)
- PCOLCE (procollagen C-endopeptidase enhancer)
- POSTN (periostin)
- PRRX1 (paired related homeobox 1)
- PTPN21 (protein tyrosine phosphatase non-receptor type 21)
- PXDN (peroxidasin)
- RBFOX2 (RNA binding fox-1 homolog 2)
- RHBDF1 (rhomboid 5 homolog 1)
- RND3 (Rho family GTPase 3)
- SCARA3 (scavenger receptor class A member 3)
- SERPINH1 (serpin family H member 1)
- SNAI2 (snail family transcriptional repressor 2)
- SRPX (sushi repeat containing protein X-linked)
- SRPX2 (sushi repeat containing protein X-linked 2)
- SULF1 (sulfatase 1)
- SYDE1 (synapse defective Rho GTPase activating protein 1)
- TEAD1 (TEA domain transcription factor 1)
- THBS2 (thrombospondin 2)
- THY1 (Thy-1 cell surface antigen)
- TMEM47 (transmembrane protein 47)
- TNC (tenascin C)
- TPM1 (tropomyosin 1)
- WNT5A (Wnt family member 5A)
- YAP1 (Yes1 associated transcriptional regulator)
